Organism: Homo sapiens
Source: Human Reference Atlas ASCT+B tables
Organ: allen brain
References: Bakken, Trygve E et al. 2021. “Comparative Cellular Analysis of Motor Cortex in Human, Marmoset and Mouse.” Nature 598 (7879): 111–19. https://doi.org/10.1038/s41586-021-03465-8.; https://doi.org/10.1038/s41586-021-03465-8

Gene markers (3):
CD36, LOC105370315, ADAMTS12

Cell type: Exc L5 FEZF2 NREP-AS1, allen brain
Located in: Primary motor cortex
